Organism: Homo sapiens
Source: Enrichr library ARCHS4 TFs Coexp
Set type: genes whose expression correlates most with the named gene across public RNA-seq samples
Resource: http://amp.pharm.mssm.edu/archs4

Genes (299):
LENG8, MYO15B, RELA, CELSR1, CD37, CUX1, USF2, PEG10, PHF1, FAM120A, IRX1, SUN2, CSNK1E, EEF1G, H6PD, APOL1, STIM1, CD22, D2HGDH, PHF2, USP36, IGFBP2, SEPTIN9, BTBD2, CDKN1B,
BRD1, RBM33, MYO9B, RXRB, MAN2A2, IRF2BP2, ATXN1L, CALCOCO1, PRKCSH, SRRM2, GLIS3, AHSA2P, GOLGA8B, HNRNPUL2-BSCL2, FMOD, DNM2, RREB1, PITPNM2, BHLHE40, AKT1, ZSWIM8, DDX17, FBRS, MIB2, ZBTB4,
ACADVL, DNAJB2, KMT2B, HILPDA, ZNF316, ABHD14B, SYVN1, ZBTB22, CHD3, BTG1, TPCN1, ZFP36L1, GGA2, ZC3H7B, CXXC5, GNB1, CIRBP, PRR12, PBX2, LRRFIP1, MTHFSD, A4GALT, MACROD2, PPL, KHNYN,
PHF21A, TBC1D9B, ATP2B4, AGPAT3, BICD2, KDM4B, H1-10, IGHD, NUMA1, PLXNB2, BTLA, HNRNPUL1, INTS3, ZIC1, MBD2, RAB11FIP3, STK24, ASXL1, ZMIZ2, TUBGCP6, CIC, AKT2, FNBP1, KDM3A, EML3,
MLXIP, NUCB1, NOP53, ARRDC2, RIN3, PRRC2B, ABL1, BCL2, TRIOBP, STAT6, CLIP2, JADE2, APP, RNASET2, COXFA4L2, POM121, RP11-564A8.8, RPL23AP41, MYO18A, SH2B1, MOGS, OSBP, LZTS2, CTDSP2, FHIP2B,
EPS8L2, TIMP2, TPT1, FCMR, RALGPS2, SH3GL1, MSI2, HLA-DOA, OS9, WASF2, TMEM259, MRC2, FZR1, FCER2, HLA-DOB, SERTAD2, GRK2, H1-0, KDM5C, ECE1, SMARCA2, FCRL1, MAN2C1, CTDSP1, ESYT2,
UBALD2, PER1, BLK, UBA7, EEIG1, SEMA4B, MGAT4B, CLASRP, JUND, COL1A2, MARK2, BAZ2A, MKNK2, RALGDS, TRIO, TNIP1, WDTC1, SDK1, CRTC2, CDC42BPG, QSOX2, RP4-635A23.4, IL4R, MNMIP1, NDRG1,
INPPL1, VIM, HNRNPL, IGFBP3, DPP7, PLEKHA2, SGSM2, PLIN2, CARMIL2, PFKFB4, FAM53B, GOLGA8A, DVL2, SMARCC2, CIZ1, ITPR3, SIPA1L3, SETD1A, NFATC1, SUPT6H, CIITA, UBTF, PACS1, RPL28, ARHGEF18,
CUL9, P4HB, FAM168B, MAPKBP1, JOSD1, KDM2A, PNPLA7, MAVS, CHMP4B, ANXA11, FBH1, TGOLN2, ARHGAP17, ATP2A3, VEGFB, PFKL, ERGIC1, HTT, MTA1, FOSL2, RP11-73M18.11, RAPGEF1, STK11, ZNF865, ZMIZ1,
PEX6, INO80E, CARD11, NFE2L1, PXDNL, DGKD, CEP250, CD19, RUSF1, REPIN1, MYLIP, TLE5, PGPEP1, CDON, ITPKB, ATXN2L, WNT10A, ADD1, PCBP2, POFUT2, SH3GLB2, AKAP17A, CD79A, MLLT6, SF1,
CA9, GRAMD4, KAT6A, PAX5, CLEC17A, CNOT12, DENND11, KLF13, VPS51, BTG2, FNBP4, CERK, ZZEF1, GDF10, EEF2, RAB11FIP1, NCOR2, FOXK1, MINK1, PKD1P1, TRIM56, NEK9, GIGYF1, TNRC18, LAMB2,
PHKA2, ANKZF1, TYK2, OGT, HK2, PPP6R1, RETREG2, RP11-1212A22.1, PKN1, SLC38A10, PCBP1, OBSL1, PPP1R9B, SNRNP70, PTN, ANO9, TCF3, ANAPC2, HNRNPUL2, NR3C1, SREBF2, CSK, BMF, VGLL4

Gene list: ZNF395 human tf ARCHS4 coexpression
